Set: regulation of Wnt signaling pathway, planar cell polarity pathway (GO:2000095)
Species: Danio rerio
Database: FishEnrichr library GO Biological Process GeneRIF Predicted zscore
Set type: genes predicted for the term from their co-expression with genes already linked to it

Genes (107):
- smarcc1a (SWI/SNF related BAF chromatin remodeling complex subunit C1a)
- lamb1a (laminin subunit beta 1a)
- panx1a (pannexin 1a)
- etv4 (ETS variant transcription factor 4)
- ism1 (isthmin 1)
- foxa3 (forkhead box A3)
- lig3 (DNA ligase 3)
- pip5k1aa (phosphatidylinositol-4-phosphate 5-kinase, type I, alpha, a)
- tbxta (T-box transcription factor Ta)
- snai1a (snail family zinc finger 1a)
- frem1b (Fras1 related extracellular matrix 1b)
- alcamb (activated leukocyte cell adhesion molecule b)
- gspt1l (G1 to S phase transition 1, like)
- rac1a (Rac family small GTPase 1a)
- id1 (inhibitor of DNA binding 1, HLH protein)
- elavl1a (ELAV like RNA binding protein 1a)
- tbx16 (T-box transcription factor 16)
- pes1 (pescadillo ribosomal biogenesis factor 1)
- wls (Wnt ligand secretion mediator)
- nucleolin (nucleolin multifunctional protein)
- dvl2 (dishevelled segment polarity protein 2)
- stm (starmaker)
- ptbp1a (polypyrimidine tract binding protein 1a)
- amotl2a (angiomotin like 2a)
- sox11b (SRY-box transcription factor 11b)
- wnt5b (wingless-type MMTV integration site family, member 5b)
- fgf3 (fibroblast growth factor 3)
- utp25 (UTP25 small subunit processor component)
- vrtn (vertebrae development associated)
- cdx4 (caudal type homeobox 4)
- pard6gb (par-6 family cell polarity regulator gamma b)
- sae1 (SUMO1 activating enzyme subunit 1)
- grhl3 (grainyhead like transcription factor 3)
- vangl2 (VANGL planar cell polarity protein 2)
- ephb4b (eph receptor B4b)
- smo (smoothened, frizzled class receptor)
- lama1 (laminin subunit alpha 1)
- yap1 (Yes1 associated transcriptional regulator)
- sox19a (SRY-box transcription factor 19a)
- prickle1b (prickle homolog 1b)
- tdgf1 (teratocarcinoma-derived growth factor 1)
- gpc4 (glypican 4)
- gata6 (GATA binding protein 6)
- apela (apelin receptor early endogenous ligand)
- dkc1 (dyskerin pseudouridine synthase 1)
- sec31a (SEC31 homolog A, COPII coat complex component)
- lft1 (lefty1)
- ajuba (ajuba LIM protein)
- nolc1 (nucleolar and coiled-body phosphoprotein 1)
- mttp (microsomal triglyceride transfer protein)
- prpf8 (pre-mRNA processing factor 8)
- gsc (goosecoid)
- hcfc1a (host cell factor C1a)
- slc16a1b (solute carrier family 16 member 1b)
- igf2bp1 (insulin like growth factor 2 mRNA binding protein 1)
- metap2b (methionyl aminopeptidase 2b)
- carm1 (coactivator associated arginine methyltransferase 1)
- arf1 (ARF GTPase 1)
- mych (myelocytomatosis oncogene homolog)
- pou5f3 (POU domain, class 5, transcription factor 3)
- gli2b (GLI family zinc finger 2b)
- ror2 (receptor tyrosine kinase-like orphan receptor 2)
- foxi1 (forkhead box i1)
- snu13b (SNU13 homolog, small nuclear ribonucleoprotein b (U4/U6.U5))
- cdt1 (chromatin licensing and DNA replication factor 1)
- ncaph (non-SMC condensin I complex, subunit H)
- hes3 (hes family bHLH transcription factor 3)
- dld (deltaD)
- fgfr1a (fibroblast growth factor receptor 1a)
- krt8 (keratin 8)
- ddx39ab (DExD-box helicase 39Ab)
- chd7 (chromodomain helicase DNA binding protein 7)
- cers2b (ceramide synthase 2b)
- gbx1 (gastrulation brain homeobox 1)
- ccnd1 (cyclin D1)
- her1 (hairy-related 1)
- mthfd1b (methylenetetrahydrofolate dehydrogenase (NADP+ dependent) 1b)
- csad (cysteine sulfinic acid decarboxylase)
- chrd (chordin)
- ctcf (CCCTC-binding factor (zinc finger protein))
- nog1 (noggin 1)
- fbl (fibrillarin rRNA 2'-O-methyltransferase)
- hes6 (hes family bHLH transcription factor 6)
- wee1 (WEE1 G2 checkpoint kinase)
- efnb2b (ephrin B2b)
- pcna (proliferating cell nuclear antigen)
- vox (ventral homeobox)
- actl6a (actin like 6A)
- ssrp1a (structure specific recognition protein 1a)
- fzd7a (frizzled class receptor 7a)
- cad (carbamoyl-phosphate synthetase 2, aspartate transcarbamylase, and dihydroorotase)
- hdac1 (histone deacetylase 1)
- sp5l (Sp5 transcription factor-like)
- cyp26a1 (cytochrome P450 family 26 subfamily A member 1)
- crabp2b (cellular retinoic acid binding protein 2, b)
- ctnna1 (catenin alpha 1)
- sall4 (spalt-like transcription factor 4)
- sfrp1a (secreted frizzled-related protein 1a)
- ftr82 (finTRIM family, member 82)
- bmp2b (bone morphogenetic protein 2b)
- esco2 (establishment of sister chromatid cohesion N-acetyltransferase 2)
- rad21a (RAD21 cohesin complex component a)
- slc43a1a (solute carrier family 43 member 1a)
- akap12b (A-kinase anchoring protein 12b)
- rarab (retinoic acid receptor, alpha b)
- ybx1 (Y box binding protein 1)
- smarca4a (SWI/SNF related BAF chromatin remodeling complex subunit ATPase 4a)
